ZNF277 (zinc finger protein 277)
Homo sapiens, ChEA3 tissue library, breast

Content: genes co-expressed with the factor in samples of this tissue

Co-expressed genes (300):
KLHL28, ZRANB3, ZNF627, ZNF564, MTERF1, BAGE2, ZNF624, ATAD2B, ZBTB11, CCSER1, TRIQK, ZNF14, RANBP17, ZNF616, METTL6, OOEP, DDX43, RP11-437B10.1, STRN3, KAAG1, ZNF124, TLK2, PRDM14, SRBD1, ZNF572,
TOGARAM1, USP3, AP4E1, USP37, EPB41L5, PEX1, OMA1, SDHAF4, TASP1, DDX6, RPL32P29, ZNF33B, LMBR1, NSMCE2, ZNF75D, FBXW7, TCF24, ZNF845, PCDHAC1, C2orf15, HBP1, STYX, PEX13, PLCG2, RPL12,
TPTE, ARHGAP12, SIKE1, CTSLP8, MREG, SPOPL, ZNF267, TATDN1, ZNF254, COX7A2L, SACK1B, PMPCB, EIF4B, CYP20A1, CTD-2122P11.1, RP11-382A20.3, AKAP5, GAN, TRPM7, NMD3, RP4-614C10.3, STXBP3, RMDN1, PTPN4, ORC5,
DHX40, RBBP5, USP25, TMED8, CCNB1IP1, RP11-321E2.7, BCAS2, RMP64, FAM185A, SAMTOR, INPP4B, ZBTB37, RP11-347C12.3, EIF2A, ZNF765, CLPX, PARD6B, ZNF157, PRELID3B, AC012078.2, KIN, SH3YL1, CH17-13I23.1, XRN1, BRWD1,
XIAP, ZNF148, PFDN4, ZNF280C, ZNF761, THADA, DMXL2, TSGA10, MSL2, IGBP1, SPTSSB, COG5, PAPOLG, CIPC, BCL2L15, TSGA13, RAB33B, CDC40, MAP2K6, STX17, SPICE1, KCTD18, PTGR2, LYPD6B, ZNF184,
PHACTR2, RP3-382I10.3, GAPVD1, TMEM209, PPP1R15B, HOMER2P2, CDH15, ZNF484, CSDE1, GSTCD, AC008069.2, VDAC1P4, MED13, INSL3, SPAST, SSX8P, RP11-480I12.9, MTND3P2, NRCAM, ZNF138, SEPSECS, PNLIPP1, SLC35E2A, ERCC6L2, TMEM167B,
RP11-185H22.1, CHURC1, COQ10B, PAWR, OR7E29P, RP11-176H8.1, SLC25A39P1, TYW5, GALK2, B3GALNT1P1, SETDB2, APPBP2, RP11-428G5.7, DTWD2, ASCC1, NDUFS1, RP11-505K1.1, EXOC6, TARS3, ZNF12, SP3, GTF2E1, ZBED6, DPY19L4, ZNF85,
CRCP, HSH2D, ZNF708, HACL1, RNF139, MDH1B, RP11-566K19.12, ADH5P2, PCDHA13, HENMT1, MTMR7, HOGA1, ZNF619, EIF3E, DTD2, ABRAXAS1, INTS2, LRRC37A15P, CFAP418, SEPTIN14P19, ADAD1P2, PPM1A, OR4R2P, RP11-222O23.1, SAMD15,
TPTE2P6, MTHFD2P5, AMHR2, OR4R1P, DMXL1, SF3A3P2, DMRTA1, ALMS1, EEF1GP3, ATF7IP2, MISO1, TTC5, SENP6, TRPC6P1, RP3-344J20.3, BMP10, RP6-149D17.1, CUX2P1, FAM3B, GMCL2, PHB1P20, RP11-156F23.2, FAM90A16, AC062022.1, IGLVV-66,
PDE6A, RP5-1046G13.2, UBTFL7, RP11-723O4.6, CTAGE16P, USP15, TUBD1, RP1-249C1.1, OR6K5P, AC096582.8, SIGLEC31P, MOB1A, CHST13, CICP20, OR2J1, RP1-263J7.2, ATXN3L, ZNF402P, RP5-859I17.3, UGT1A11P, AC011998.2, AC005741.2, SLC17A6, AC073135.8, CICP6,
RP11-386I23.1, AC114755.3, PRAMEF35P, IGLV3-2, CNDP1, GS1-541M1.2, ST8SIA4, FABP5P6, RP11-758M4.3, DENND2C, SLC20A1P2, RPSAP67, SLC5A10, RP11-321E2.8, FXYD6P3, ZNF876P, RP6-166C19.22, RP11-155N3.4, IGKV1OR2-11, IGKV1OR2-9, TMEM243, RP11-70K10.2, NDUFB4P9, RP11-307N16.7, IGLVIV-66-1,
ZNF836, NBPF7P, PRSS27, ATF1, CTD-2342I9.1, RP1-172N19.1, SRGNP1, RP11-402L1.12, OR1E2, CYCSP23, TIMM9P3, RP4-555N2.4, RP11-510P12.1, RP11-513D4.1, RP1-321E8.4, AC005730.2, TADA1, PDCL, OR4D10, ANKIB1, PPM1D, CR769776.3, CEP15, ASAH2B, PHB1P7
